Organism: Homo sapiens
Source: MSigDB 2026.2.Hs, BioCarta pathways

Members (14):
PRKAG1, PRKCE, CDK1, NUP85, PRKAR2A, PRKACB, PRKACG, PRKAR2B, AKAP9, RHOA, PCNT, PKN1, MAP2, PPP2CA

Set: BIOCARTA_AKAPCENTROSOME_PATHWAY
Protein Kinase A at the Centrosome. Protein kinase A regulatory subunit RIIalpha (PKA-RIIa) is tightly bound to centrosomal structures during interphase through interaction with the A-kinase anchoring protein AKAP350 (also known as AKAP450 and CGNAP), MAP2 and Pericentrin. This diagram illustrates these three PKA-RII binding complexes. The cyclin B-p34(cdc2) kinase (CDK1) has been shown to phosphorylate PKA-RIIa on T54 and this has been proposed to alter the subcellular localization of PKA-RIIa at the on set of mitosis. It has been demonstrated that PKA-RIIa dissociates and redistributes from centrosomes at mitosis. The focal point of this illustration is the AKAP350 complex. In addition to binding PKA-RIIa, AKAP350 binds PKN (Takahashi et al 1999) and the phosphatases PP1 and PPA2 (Takahashi et al 1999). PKN is a serine/threonine protein kinase, having a catalytic domain homologous to the PKC family in the C-terminal region and a unique regulatory region in the N-terminal region. PKN is activated by a small GTPase RhoA and unsaturated fatty acids such as arachidonic acid. The binding of both kinases and phophatases by the same scaffold protein provides a focal point where physiological events, such as cell cycle progression and intracellular membrane traffic, may be regulated by phosphorylation state of specific protein substrates. There are at least 4 isoforms of AKAP350 which lead to the possibility that they may behave differently at different subcellular locations. MAP2 is a member of a group of proteins that provide microtubule stabilization. MAP2 affinity appears to be dependent on PKA phosphorylation of MAP2. Pericentrin is also an AKAP (Diviani and Scott). Pericentrin binds Dynein which is also regulated by PKA leading to the possibility that pericentrin positions PKA to regulate dynein function (Diviani and Scott). Another example of AKAP/PKA interaction is illustrated in the AKAP95 role in mitosis and chromosome dynamics pathway.
